Organism: Sus scrofa
Source: Gene Ontology annotations
Aspect: cellular component
Evidence codes: IEA electronic annotation

Genes annotated directly (1):
- DAPK2 (death associated protein kinase 2): located in, IEA

GO term: autophagosome lumen
The volume enclosed within the autophagosome double-membrane.
Identifier: GO:0034423
Synonyms: autophagic vacuole lumen
Parent terms: is a vacuolar lumen; part of autophagosome
